# decreased cytokine level

Organism: Mus musculus
Source: Mouse Genome Informatics, Mammalian Phenotype annotations of single-gene genotypes

less than the normal levels of any of the non-antibody proteins made by inflammatory leukocytes and some non-leukocytic cells that affect the behavior of other cells

Genes whose perturbation gives this phenotype (3):
- Fibcd1 (fibrinogen C domain containing 1): Fibcd1<tm1Spte>/Fibcd1<tm1Spte> PMID:34937773
- Leprot (leptin receptor overlapping transcript): Leprot<tm1.2Damj>/Leprot<tm1.2Damj> PMID:38716728
- Ms4a7 (membrane-spanning 4-domains, subfamily A, member 7): Ms4a7<em1.1Jddl>/Ms4a7<em1.1Jddl> PMID:38478630

Further genes annotated to more specific terms (6):
Snx8, Xaf1, Ptgs2os, Gt(ROSA)26Sor, Zcchc3, Trim41

Identifier: MP:0014434
Synonyms: reduced cytokine level
Parent terms: is a abnormal cytokine level; is a decreased protein level
Child terms with annotated genes: decreased chemokine level (4); decreased interferon level (2)
